Relations of Homo sapiens KLHL32 in curated interaction databases, through Pathway Commons

KLHL32 interacts with APP (BioGRID) [PMID 21832049]; C1orf94 (IntAct/BioGRID) [PMID 25416956]; CDK4 (BioGRID) [PMID 23718855]; CRX (IntAct/BioGRID) [PMID 25416956]; HSP90AA1 (BioGRID) [PMID 22939624]; HSP90AB1 (IntAct) [PMID 22939624]; ICAM5 (IntAct) [PMID 32814053]; KLF11 (IntAct) [PMID 32814053]; MAPK3 (IntAct) [PMID 32814053]; MEOX2 (BioGRID) [PMID 32296183]; NUDCD3 (IntAct) [PMID 25036637]; NUP62 (IntAct/BioGRID) [PMID 25416956]; PARVG (IntAct/BioGRID) [PMID 25416956]; REL (IntAct/BioGRID) [PMID 25416956]; SPAG8 (IntAct/BioGRID) [PMID 25416956]; TARDBP (IntAct) [PMID 32814053]; TCF4 (IntAct/BioGRID) [PMID 25416956].
KLHL32 is in a complex with CUL3 (IntAct) [PMID 14681455, 24959344, 29249570, 35580799]; RBX1 (IntAct) [PMID 14681455, 24959344, 29249570, 35580799].